TCF12_MCF-7_hg19_1
Homo sapiens, Harmonizome dataset ENCODE Transcription Factor Binding Site Profiles

Set type: transcription factor binding site profile
Association: gene-transcription factor binding site profile associations by binding of transcription factor near transcription start site of gene in cell line
Measurement: transcription factor DNA-binding by ChIP-seq

Genes (421):
S100A10, PSMD8, GET4, H2AC21, ADRM1, SENP6, BHLHE40, PLXNB2, HEBP2, MAZ, PATJ, EFNA1, TFAP2C, C1orf159, PPP1R13L, RASEF, PPP4R3A, LINC00482, PIM3, JUNB, TAX1BP3, CEBPB, TUT7, TERC, LRATD2,
SMARCD2, TFF3, CTNS, MIR3193, SSR4P1, IER5L, CTBP2, MARCHF10, RSBN1, AKAP10, HSPB1, ESRP2, ATG4D, COLEC12, N4BP3, PTMA, ARL4A, KIAA1586, HYPK, SRI, FOXO3, RBM47, KEAP1, MIR4429, SLC45A4,
ZBTB26, F7, NR2F2, GTF3C4, CGN, CITED2, NCBP2, CCN5, LOC647323, STAT1, RNF223, CYP1B1, WDR87, NCCRP1, FOXA1, STT3B, ENTPD8, SIGIRR, MYLIP, ZBTB1, MIR375, TFF1, SNORD2, EIF4E2, ZNF75A,
USP9X, BRWD1, ENTR1, TMEM11, DCAF10, TCIRG1, GREB1, MACC1, MALAT1, KAZALD1, MIR3648-1, BRPF1, VASP, SMAD5, MDM4, SNORD48, GSE1, MIR191, DDX59, ERLN, LOC100287036, MIR663A, TSEN54, NAPA, DSP,
ORAI3, KCTD15, HNRNPA2B1, PRPF40A, LOC100130880, LOC100130417, LOC100128398, NT5DC3, RPL24, COA1, RMI1, INF2, RNF19A, LOC440600, CBX3, ZFAND3, SOCS2, COL18A1, C1QTNF6, H3-3B, KLK6, AHRR, FADD, ZNF280D, DUSP2,
STC2, KCNK6, POLR1G, CLDN7, ESYT3, FAM168A, CD55, H4C16, ADARB1, FAF1, PMEPA1, PKM, TRIL, ESRP1, WBP4, FMN1, H3-3A, UBE2Q1, MB, CST6, ID1, RAB26, MRPL58, CCDC88C, FKBP4,
IER3, DLEU2, MSMB, GMFB, POLR1D, LOC113230, HTRA2, IL17C, FBP1, TST, DALRD3, TMEM105, LOC100130950, MIR141, MIR4648, BCL2L11, PHF23, LRRC37A3, DEPP1, PPM1H, DSCAM-AS1, RBL2, RANBP2, DSTN, CCDC148,
NFKBIA, MAP1S, TPD52L1, COL12A1, ARL6IP6, UIMC1, PRSS22, TOMM22, FOXJ3, MRPL39, NEURL2, TSTD2, TIPARP-AS1, LY6D, KRT18, TRIB1, AGXT, MIR635, MAB21L4, GARS1, SGCA, MIR3687-1, NADK, EPS8, MIR99B,
DCAF4, CRKL, SKIL, DDX55, EPCAM, HLTF, KCNG3, ACSS1, H4C4, SYDE2, EVI2A, HNRNPR, SPTSSB, PMPCA, ZBTB2, PA2G4P4, APRT, DNAAF5, MRPS2, BTBD19, MIRLET7I, WWOX, VSIG10, RHOD, REPIN1,
PLK2, NDUFAF3, TFAP2A, KRT8, LINC00273, ST3GAL2, MIR4505, UBE2W, SNORD68, C21orf58, LSM14B, CYREN, SLC44A1, KLF10, PIERCE1, SLC29A2, SLCO4A1, AMOTL2, MT1A, KIF21A, ITGB2, S100A2, HDDC3, ZBTB7B, ANKRD2,
DOK7, ZNF200, TRERF1, CCNP, RPL13, CARINH, ZNF594, SIPA1L3, TRAF4, OSGIN2, CIB3, CCDC159, ZNF606, PRKAR1B, SNORA11B, VIPR1, NR0B2, MIR4252, SACK1A, YWHAZ, MAP3K1, PALS1, G6PD, FANCA, ATG14,
CDS1, H2AC20, LAD1, NCBP1, SNHG32, ALDH3A2, MRPL34, TIPARP, PDE8A, NEAT1, RBM15, IGSF9, LRP6, DMPK, CASKIN2, SLC37A3, KRT19, LONRF2, THBS1, LINC01465, AKAP1, MIR4492, VPS26C, CUEDC1, KMT2E,
TSPEAR, MLPH, EMC6, NAB2, MISP, MACROD1, RIOX1, PCNT, LOC155060, TIGD1, SULT2B1, ANKIB1, TBL1X, SAMD8, LOC100130264, GPRC5A, ATOSA, ZFPM1, GSTP1, CLDN24, HNRNPK, CTDSP2, LNX2, SYT8, TESMIN,
IRF2BPL, UCKL1, TMEM205, BATF, TIGD7, CSRP1, SF3A3, CTSA, SETX, SSH3, ZMYM2, ANP32B, TDRD5, HES1, KRIT1, SERINC4, TEDC1, SP3, MIR200C, FAM53C, KMT2A, LLGL2, CRNDE, GPRC5C, ROPN1B,
ISG20, CLPSL1, DDX31, RFESD, TMEM184A, SLC38A2, SHPK, RARA, OVOL2, ZBTB7A, ANXA9, SIGLEC5, LNPEP, LOC100288748, JUP, ENC1, MIR4669, QTGAL, IKBKG, BRWD1-AS1, ZCCHC3, MIRLET7E, YTHDF2, PPDPF, ZBTB42,
NFE2L2, MPST, DYNLT4, SERPINA3, SEMA3B, CDC42BPG, ZBTB25, BCL9L, MIR4698, CREBZF, FAM3C, PLK3, EIF4A2, MIR425, DNAJC5B, AGR3, PPP6R1, SCLY, PDZK1, TACSTD2, CCT4, PKP4, LATS1, PRMT6, ZFP36L2,
AGR2, PTK6, GUCA2A, XTBD1, WDR74, CEP76, IL24, PRSS27, CYP3A43, H3P6, LEMD3, LINC02908, FKBP2, AUP1, SSBP2, H2BC21, FAM43A, TP53INP1, PRR15L, SMAD5-AS1, NFATC4
